capsaicin
Homo sapiens, Harmonizome dataset GeneRIF Biological Term Annotations

A capsaicinoid that has formula C18H27NO3. (Chemical Entities of Biological Interest Ontology, CHEBI_3374)

Set type: biological term
Association: gene-biological term associations from literature-supported statements describing functions of genes
Measurement: association by literature curation

Genes (23):
CTNNB1, PRKAA2, TNFRSF10B, MAPK8, BIRC5, SIRT1, PTGS2, ENOX2, IL1B, CXCL8, SLC12A2, EGFR, AURKAIP1, TRPV1, ERBB2, JUN, FOXO1, CREBBP, GCH1, PRKCE, IGF1, MAPK14, TCF7L2
